xanthoxin dehydrogenase (NAD+) activity
Arabidopsis thaliana, Gene Ontology annotations

Catalysis of the reaction: NAD+ + xanthoxin = (+)-abscisic aldehyde + H+ + NADH.

Identifier: GO:0010301
Parent terms: is a alcohol dehydrogenase (NAD+) activity
Aspect: molecular function
Evidence codes: IBA biological aspect of ancestor; IDA direct assay; IEA electronic annotation

Genes annotated directly (1):
- ABA2 (NAD(P)-binding Rossmann-fold superfamily protein): enables, IDA PMID:12172025; IEA; IBA
